cfa-miR-106b
Canis lupus familiaris, miRDB v6.0

Method: targets predicted by MirTarget, scored from 50 to 100; a score above 80 is most likely real

Predicted targets, score 80 to 90 (135):
GNS CCNG2 ZNF827 IL6ST SCEL HYCC2 SSH2 LYST PLS1 PBK IKZF4 LPGAT1 F3 DERL2 PPP1R21 CC2D1A DPYSL5 MAP3K2 ABCD2 FEM1B MAPK1 MYCT1 CAMSAP2 CBLN4 E2F1
AGFG2 NTN4 P2RX4 ZBTB18 EIF4A2 OSTM1 SPTY2D1 IQCH TMTC1 NEDD4L RGMA SLC16A6 HECTD2 YOD1 SIK1 ANKIB1 CCSER2 SCN2B FAT4 BICC1 ATL3 UNK ZFP91 SH3PXD2A CAPRIN1
USP3 GUCY1A1 RAB5B TBC1D12 ATG16L1 PTH SLC33A1 KRT10 VLDLR FAM13C RASL11B UEVLD STK38 PAK5 THRA ZBTB4 SRCIN1 SLC16A9 ZNF112 NPAS2 STXBP5 KIAA1191 GRM5 ZFAND4 ATG2B
RRM2 PHF6 PDGFRA MTX3 TAOK3 TRIP10 CYBRD1 MKRN1 NBEAL1 BTBD10 SSH1 AAK1 ZNF367 TBC1D20 TMEM50B KIF3B HNRNPA2B1 MCF2L PXYLP1 CRY2 AFG2B PRRG1 TSG101 CNOT6L KIF5A
GNB5 IRF9 RETREG3 STK11 TMEM138 EGLN3 DNAJC27 LZIC ATXN1L FAF2 TGFB1I1 TSC22D2 FJX1 RAB11FIP5 BAHD1 CADM2 RAP2C REV3L RASD1 LOC479185 SLC40A1 OXR1 LASP1 OLFM3 TRAPPC14
STRIP2 CLOCK MFAP3L TUBE1 TNKS2 TMEM127 PTGR3 FSD1L MAP3K14 ZFP92

Predicted targets, score 90 to 100 (84):
DDHD2 ABCA1 TRIP11 NPAT ARHGAP12 PURA CEP120 BRMS1L NAGK LIMA1 URI1 RNF128 HS3ST5 ANO6 ST6GALNAC3 ENPP5 FGD4 RUFY2 ZFYVE9 ZNF800 CERCAM EFCAB14 MIMS1 DENND10 KIAA0513
MOSPD2 TMCC3 ARID4B FANCL REST MASTL SLC25A23 FRMD6 NFAT5 CAMTA1 ZNF512B SEMA7A HAUS8 BTG3 SACS CHRM2 FGD5 TCEAL7 PXK SAR1B STK17B KCNB1 ITPRIPL2 FBXL5 LAMA3
SLC46A3 SLC24A2 KCNK10 IQSEC2 ZFYVE26 BMP2K UBXN2A ORMDL3 MYT1L ITGB8 FAM117B DDHD1 KMT2B AP2B1 SLC17A7 GPR137C ARMC8 VANGL1 PTPN4 CEP97 COX7A2L HSPA8 MAPRE3 TGFBR2 ABHD5
ZNF148 CNOT7 C34H3orf70 NKIRAS1 PLXDC2 PTHLH TXNIP KLHL28 PBX3

Transcript models since retired from RefSeq, score 80 or more (325):
XM_003432618, XM_003434130, XM_003638770, XM_003639578, XM_003639598, XM_005615368, XM_005615369, XM_005615370, XM_005615498, XM_005615907, XM_005617187, XM_005617188, XM_005617189, XM_005617190, XM_005617191, XM_005617273, XM_005617274, XM_005617469, XM_005617917, XM_005618263, XM_005618564, XM_005618773, XM_005618848, XM_005618895, XM_005619519,
XM_005619520, XM_005619521, XM_005619522, XM_005619523, XM_005619524, XM_005619679, XM_005619930, XM_005620032, XM_005620033, XM_005620034, XM_005620155, XM_005620305, XM_005620767, XM_005620768, XM_005620894, XM_005621228, XM_005621231, XM_005621318, XM_005622270, XM_005622271, XM_005622987, XM_005623003, XM_005623005, XM_005623360, XM_005623386,
XM_005623396, XM_005623708, XM_005623725, XM_005623727, XM_005623728, XM_005623743, XM_005623958, XM_005624365, XM_005625481, XM_005625485, XM_005626005, XM_005626447, XM_005626448, XM_005626449, XM_005626627, XM_005626866, XM_005627415, XM_005627658, XM_005627705, XM_005627706, XM_005627724, XM_005627725, XM_005627767, XM_005628505, XM_005628506,
XM_005628606, XM_005628839, XM_005628841, XM_005628842, XM_005628857, XM_005629230, XM_005630085, XM_005630088, XM_005630235, XM_005630389, XM_005630391, XM_005630412, XM_005630415, XM_005631051, XM_005631052, XM_005631669, XM_005631709, XM_005631906, XM_005632117, XM_005632803, XM_005633380, XM_005633470, XM_005633474, XM_005633475, XM_005633736,
XM_005633743, XM_005634121, XM_005634516, XM_005634657, XM_005634799, XM_005634968, XM_005635321, XM_005635322, XM_005635768, XM_005636080, XM_005636681, XM_005636994, XM_005637005, XM_005637883, XM_005637961, XM_005637963, XM_005638154, XM_005638243, XM_005638250, XM_005638474, XM_005638498, XM_005638717, XM_005638771, XM_005639587, XM_005639739,
XM_005639740, XM_005639741, XM_005639743, XM_005639745, XM_005639984, XM_005639985, XM_005640667, XM_005640714, XM_005641817, XM_005641858, XM_005641897, XM_005642175, XM_014106296, XM_014106297, XM_014106298, XM_014106462, XM_014106463, XM_014106464, XM_014106625, XM_014106672, XM_014106673, XM_014106674, XM_014106690, XM_014107177, XM_014107178,
XM_014107392, XM_014107895, XM_014108020, XM_014108247, XM_014108248, XM_014108249, XM_014108250, XM_014108291, XM_014108580, XM_014108758, XM_014108759, XM_014108878, XM_014108879, XM_014108880, XM_014108881, XM_014108912, XM_014108913, XM_014108931, XM_014108932, XM_014108933, XM_014108934, XM_014108935, XM_014108936, XM_014108939, XM_014108971,
XM_014109014, XM_014109029, XM_014109309, XM_014109310, XM_014109311, XM_014109312, XM_014109378, XM_014109488, XM_014109506, XM_014109507, XM_014109509, XM_014109511, XM_014109586, XM_014109587, XM_014109588, XM_014109589, XM_014110079, XM_014110334, XM_014110910, XM_014111039, XM_014111041, XM_014111042, XM_014111706, XM_014111747, XM_014111748,
XM_014111758, XM_014111820, XM_014112399, XM_014112433, XM_014112716, XM_014112812, XM_014112814, XM_014112817, XM_014112848, XM_014112849, XM_014112932, XM_014112933, XM_014112934, XM_014113121, XM_014113122, XM_014113199, XM_014113891, XM_014113893, XM_014113895, XM_014113922, XM_014114012, XM_014114093, XM_014114355, XM_014114893, XM_014115049,
XM_014115504, XM_014115519, XM_014115764, XM_014115888, XM_014115889, XM_014115890, XM_014115892, XM_014115895, XM_014116147, XM_014116189, XM_014116190, XM_014116191, XM_014116192, XM_014116432, XM_014116543, XM_014116747, XM_014117018, XM_014117141, XM_014117142, XM_014117143, XM_014117145, XM_014117464, XM_014117898, XM_014118217, XM_014118218,
XM_014118227, XM_014118228, XM_014118396, XM_014118487, XM_014118510, XM_014118593, XM_014118809, XM_014118810, XM_014118812, XM_014118822, XM_014118936, XM_014119017, XM_014119018, XM_014119019, XM_014119231, XM_014119401, XM_014119510, XM_014119521, XM_014119760, XM_014119763, XM_014119887, XM_014119888, XM_014119990, XM_014120355, XM_014120356,
XM_014120357, XM_014120358, XM_014120359, XM_014120360, XM_014120361, XM_014120390, XM_014120391, XM_014120925, XM_014121029, XM_014121298, XM_014121375, XM_014121411, XM_014121426, XM_014121919, XM_014121920, XM_014122746, XM_014122747, XM_531935, XM_534038, XM_534452, XM_534635, XM_535503, XM_536035, XM_536337, XM_536493,
XM_537296, XM_537442, XM_538557, XM_539089, XM_539153, XM_539937, XM_540336, XM_541002, XM_544163, XM_544740, XM_544899, XM_544974, XM_545140, XM_545172, XM_545212, XM_545547, XM_547497, XM_844064, XM_844926, XM_844953, XM_845560, XM_845564, XM_850141, XM_852168, XM_853001
